Chilo suppressalis: curated Gene Ontology annotations
Source: UniProt-GOA
Evidence codes: IDA direct assay

adenylate cyclase-activating G protein-coupled receptor signaling pathway (biological process, GO:0007189)
- OA2B2 (Octopamine receptor beta-2R): involved in, IDA PMID:22786641

cellular response to amine stimulus (biological process, GO:0071418)
- OA2B2: involved in, IDA PMID:22786641

octopamine signaling pathway (biological process, GO:0071927)
- OA2B2: involved in, IDA PMID:22786641

tyramine signaling pathway (biological process, GO:0071928)
- OA2B2: involved in, IDA PMID:22786641

octopamine receptor activity (molecular function, GO:0004989)
- OA2B2: enables, IDA PMID:22786641

tyramine receptor activity (molecular function, GO:0008226)
- OA2B2: enables, IDA PMID:22786641

membrane (cellular component, GO:0016020)
- OA2B2: located in, IDA PMID:22786641

plasma membrane (cellular component, GO:0005886)
- OA2B2: located in, IDA PMID:22786641
